Disease: Primary Graft Dysfunction
Species: Rattus norvegicus
Database: Rat Genome Database disease ontology annotations
Description: A form of ischemia-reperfusion injury occurring in the early period following transplantation. Significant pathophysiological changes in MITOCHONDRIA are the main cause of the dysfunction. It is most often seen in the transplanted lung, liver, or kidney and can lead to GRAFT REJECTION.
Identifier: DOID:9006709
Parent terms: is a Reperfusion Injury; is a Transplant Rejection
Evidence codes: IDA direct assay; IEP expression pattern; IMP mutant phenotype; ISO sequence orthology

Genes annotated directly (12):
- Ccn2 (cellular communication network factor 2): exacerbates, IEP PMID:19921985
- Cd40lg (CD40 ligand): treatment, ISO PMID:12244161
- Gata2 (GATA binding protein 2): ISO from CTD PMID:28569748
- Gpx3 (glutathione peroxidase 3): treatment, ISO PMID:29290803
- Icam1 (intercellular adhesion molecule 1): treatment, IMP PMID:10666412; IMP PMID:22617707
- Il10 (interleukin 10): treatment, IDA PMID:21911153
- Npy (neuropeptide Y): IEP PMID:18981110
- Pf4 (platelet factor 4): ameliorates, IDA PMID:24986443
- Selp (selectin P): ISO from CTD PMID:28569748
- Senp1 (SUMO specific peptidase 1): ISO from CTD PMID:28569748
- Tnf (tumor necrosis factor): treatment, IEP PMID:18972563
- Vcam1 (vascular cell adhesion molecule 1): ISO from CTD PMID:28569748
